Organism: Homo sapiens
Source: Harmonizome dataset Pathway Commons Protein-Protein Interactions
Set type: interacting protein
Association: protein-protein associations from low-throughput or high-throughput protein-protein interaction data
Measurement: association by data aggregation

Genes (22):
- BATF3 (basic leucine zipper ATF-like transcription factor 3)
- CEBPG (CCAAT enhancer binding protein gamma)
- CREB3 (cAMP responsive element binding protein 3)
- CREB3L3 (cAMP responsive element binding protein 3 like 3)
- CREB3L4 (cAMP responsive element binding protein 3 like 4)
- CREM (cAMP responsive element modulator)
- DDIT3 (DNA damage inducible transcript 3)
- FBXW7 (F-box and WD repeat domain containing 7)
- FXYD3 (FXYD domain containing ion transport regulator 3)
- NFE2 (nuclear factor, erythroid 2)
- NFIL3 (nuclear factor, interleukin 3 regulated)
- PRKAB2 (protein kinase AMP-activated non-catalytic subunit beta 2)
- PRKACA (protein kinase cAMP-activated catalytic subunit alpha)
- PRKACB (protein kinase cAMP-activated catalytic subunit beta)
- PRKACG (protein kinase cAMP-activated catalytic subunit gamma)
- PRKAR1A (protein kinase cAMP-dependent type I regulatory subunit alpha)
- PRKAR1B (protein kinase cAMP-dependent type I regulatory subunit beta)
- PRKAR2A (protein kinase cAMP-dependent type II regulatory subunit alpha)
- PRKAR2B (protein kinase cAMP-dependent type II regulatory subunit beta)
- TMEM11 (transmembrane protein 11)
- UBA1 (ubiquitin like modifier activating enzyme 1)
- UBE2D3 (ubiquitin conjugating enzyme E2 D3)

Gene list: CREB3L1
cAMP responsive element binding protein 3-like 1. The protein encoded by this gene is normally found in the membrane of the endoplasmic reticulum (ER). However, upon stress to the ER, the encoded protein is cleaved and the released cytoplasmic transcription factor domain translocates to the nucleus. There it activates the transcription of target genes by binding to box-B elements. [provided by RefSeq, Jun 2013] (NCBI Entrez Gene Database, 90993)
Link: http://www.ncbi.nlm.nih.gov/gene/90993
